# bile acid nuclear receptor activity

Organism: Xenopus laevis
Source: Gene Ontology annotations
Aspect: molecular function
Evidence codes: IEA electronic annotation

A nuclear receptor activity regulated by a bile acid binding and modulating the transcription of specific gene sets transcribed by RNA polymerase II.

Genes annotated directly (1):
- nr1h4.L (nuclear receptor subfamily 1 group H member 4 L homeolog): enables, IEA

Identifier: GO:0038186
Parent terms: is a nuclear receptor activity
